Gene list: RITANSERIN
Species: Homo sapiens
Database: Harmonizome dataset DGIdb Drug Targets 2026
Description: A thiazolopyrimidine that is 5H-[1,3]thiazolo[3,2-a]pyrimidin-5-one which is substituted at position 7 by a methyl group and at position 6 by a 2-{4-[bis(4-fluorophenyl)methylidene]piperidin-1-yl}ethyl group. A potent and long-acting seratonin (5-hydroxytryptamine, 5-HT) antagonist of the subtype 5-HT2 (Ki = 0.39 nM), it is used in the treatment of a variety of disorders including anxiety, depression and schizophrenia. It has little sedative action. (Chemical Entities of Biological Interest Ontology, CHEBI_64195)
Link: https://dgidb.org/results?searchType=drug&searchTerms=RITANSERIN
Set type: drug
Association: protein-drug associations by data aggregation and curation
Measurement: association by data aggregation

Genes (22):
TAS2R20 HTR5A HTR6 HTR7 NFKB1 HTR1D ADRA1B HTR1B ADRA1D MPHOSPH8 HTR2B ADRA1A HTR2C HTR1A MTOR CBX1 HTR2A KCNH2 GMNN VDR CYP2D6 AR
